# APEX1

Organism: Homo sapiens
Source: Harmonizome dataset MSigDB Cancer Gene Co-expression Modules
Set type: co-expressed gene
Association: gene-gene associations by co-expression of genes across collections of microarray samples
Measurement: gene expression by microarray or RNA-seq

APEX nuclease (multifunctional DNA repair enzyme) 1. Apurinic/apyrimidinic (AP) sites occur frequently in DNA molecules by spontaneous hydrolysis, by DNA damaging agents or by DNA glycosylases that remove specific abnormal bases. AP sites are pre-mutagenic lesions that can prevent normal DNA replication so the cell contains systems to identify and repair such sites. Class II AP endonucleases cleave the phosphodiester backbone 5' to the AP site. This gene encodes the major AP endonuclease in human cells. Splice variants have been found for this gene; all encode the same protein. [provided by RefSeq, Jul 2008] (NCBI Entrez Gene Database, 328)

Genes (187):
GDI2, SRSF1, ATP5F1B, HNRNPAB, TCERG1, H2AZ2, SLC7A5P1, NONO, SRSF10, SRSF4, PSMA1, SRSF2, FUS, U2AF1, MRPL9, RPS24, RPL7, CLIC1, PPP1CC, MRPL16, DIMT1, PSMB2, RBMX, TRA2B, RPS8,
COPS5, SLC25A6, ANAPC5, EEF1G, RAD21, NASP, HNRNPM, TIAL1, FXR1, MCM6, EIF4B, HNRNPA3, DHX9, MTF2, PES1, SLC25A3, HNRNPC, PPIH, EED, FBL, DHPS, NOP56, H3-3A, POLR2G, EIF3A,
MAZ, RPL6, IMPDH2, NOP14, CBFB, HINT1, RPL27, SYNCRIP, EIF4A1, CPSF6, SNRPD2, POLE3, NUCLEOLIN, SNRPA1, IK, PTMA, ATP5F1A, MCM3, PPIA, ACTG1, CCT7, ILF2, HNRNPA1, PNN, DKC1,
SRSF3, HNRNPU, PSMA6, WDR41, COMMD3, PDS5A, PCBP1, YWHAZ, H2AZ1, GRSF1, NAP1L1, SET, SLBP, TAF9, HMGN1, POLG, SRSF9, TRIM28, ERH, LSM7, SRSF7, EIF3L, HMGN2, ARMCX6, PFN1,
HPRT1, APEX1, RPL17, RPL18, NUP43, MCM5, SNRPE, USP1, CSNK2B, LMNB2, BCLAF1, EXOSC8, SUMO2, NPM1, RPL10A, ZNF22, NOLC1, ATP5MC2, BTF3, RACK1, PRMT1, PWP1, DUT, PABPN1, EEF1B2,
PSME1, TARDBP, CAPRIN1, RPS7, SNRPF, ATP5MG, RHOA, HNRNPD, YWHAQ, HMGB1, RTRAF, EEF2, TOPBP1, PSMA5, SNRPA, HDAC1, CHD1L, ZNHIT3, BLMH, EIF3D, SNRPD1, ATP5F1C, RPS5, RPL4, CCT4,
RPL21, NOL11, LSM5, CDC123, SRP72, RPL19, HNRNPR, KHDRBS1, SERBP1, DDX39A, RPL14, SFPQ, CFL1, RPL29, WDR46, POLR2K, SUPT16H, ATP5PB, RPS23, NACA, SF3B3, ESD, PCBP2, NDUFA12, DHX15,
QARS, TCP1, SNRPD3, PSMD8, XPO1, U2SURP, SSB, RPS19, SUZ12, EIF3F, CAPZA1, PTBP1

Link: http://www.broadinstitute.org/gsea/msigdb/cards/GCM_APEX1
